# PD085964

Organism: Homo sapiens
Source: Probes & Drugs

Targets (7):
- RORC (RAR related orphan receptor C): biochemical pActivity 6.66; cellular pActivity 6.03
- NR1I2 (nuclear receptor subfamily 1 group I member 2): cellular pActivity 7.41
- NR1H3 (nuclear receptor subfamily 1 group H member 3): biochemical pActivity 6.5; cellular pActivity 5.52
- NR1H4 (nuclear receptor subfamily 1 group H member 4): cellular pActivity 5.05
- RORA (RAR related orphan receptor A): cellular pActivity 5.3
- NR1H2 (nuclear receptor subfamily 1 group H member 2): biochemical pActivity 8.0; cellular pActivity 6.61
- RORB (RAR related orphan receptor B): cellular pActivity 5.4
